NST1 (AT2G46770) (part 4 of 4)
Arabidopsis thaliana, AGRIS AtRegNet

DAP-seq targets, PMID 27203113, continued:
BGLU10, BGLU15, BGLU2, BGLU22, BGLU28, BGLU29, BGLU3, BGLU31, BGLU41, BGLU46, BGLU47, BGLU5, BGLU7, BGLU9, bHLH071, BHLH100, BHLH101, BHLH32, bHLH38, BIG, BIGYIN, BIM1, BIO1, BIP3, BIR6,
BLH1, BLH11, BLH3, BLH4, BLH5, BLH8, BLOS1, BLT, BME3, BMY2, BNQ2, BOA, BOP1, BOR5, BPM1, BPS1, BPS3, BR6OX1, BR6OX2, BRG1, BRG2, BRG3, BRH1, BRI1, BRK1,
BRL2, BRS1, BRX-LIKE3, BRXL1, BRXL4, BSK1, BSK2, BSU1, BT1, BT4, BTS, BUBR1, BUD2, BXL2, BXL3, bZIP1, bZIP3, bZIP42, bZIP43, BZIP49, bZIP52, bZIP68, bZIP7, BZO1, c-NAD-MDH3,
C/VIF1, C2, C4H, CA2, CAB2, CAC2, CAD1, CAD5, CAD9, CAF1a, CAK4, CALS5, CalS7, CAM3, CAM8, CAN, Cand6, Cand8, CAO, CASP2, CASP5, CAT2, CAT3, CAT4, CAT9,
CAX1, CAX4, CAX5, CAX6, CAX7, CAX9, CB5-C, CB5-E, CBF2, CBL, CBL2, CBL3, CBL6, CBL7, CBL9, CBSX3, CBSX5, CCD7, CCD8, CcdA, CCL, CCP2, CCR1, CCR2, CCR3,
CCT, CDC20.4, CDC25, cdc2cAt, CDEF1, CDG1, CDI, CDKB2;1, CDKC;1, CDKE;1, CDPK2, CDPMEK, CDR1, CDS5, CDSP32, CDT1B, CEF, CEL3, CEL5, CEN2, CEP3, CER1, CER2, CER7, CERK1,
CESA1, CESA10, CESA4, CESA5, CESA6, CESA9, CF9, CFM3A, CHAT, CHI, ChiC, CHIL, CHL, ChlAKR, CHLI1, CHLM, CHR38, CHX10, CHX11, CHX12, CHX14, CHX15, CHX17, CHX2, CHX20,
CHX24, CHX25, CHX27, CHX3, CHX4, CHX6A, CHX9, cICDH, CID10, CID11, CID12, CID3, CID7, CID9, CIL, CINV1, CIP1, CIP111, CIP4.1, CIP8, CIPK1, CIPK16, CIPK17, CIPK19, CIPK20,
CIPK21, CIPK22, CIPK23, CIPK26, CIPK3, CIPK4, CIPK7, CK1, CKA1, CKB3, CKB4, CKI1, ckl12, CKL6, ckl7, CKX5, CLASP, CLC-A, CLC2, CLE1, CLE10, CLE11, CLE12, CLE16, CLE18,
CLE20, CLE22, CLE26, CLE4, CLE41, CLE44, CLE7, CLE9, CLF, CLH2, CLL1, CLL2, CLPB3, CLPP4, CLPS5, CLV1, CML30, CMPG1, CMT3, CNGC15, CNGC16, CNGC17, CNGC18, CNGC19, CNGC7,
CNGC8, COB, COBL10, COBL11, COBL2, COBL5, COBL8, COL2, COL5, COL9, COPT3, COPT5, COR27, COR413-PM1, CP1, CP12-2, CP31B, CPB, CPFTSY, CPISCA, CPK14, CPK16, CPK17, CPK18, CPK19,
CPK24, CPK25, CPK26, CPK27, CPK29, CPK5, CPL1, CPL2, CPL5, CPNIFS, CPSF100, cPT4, cPT6, cPT8, cPT9, CPZ, CRCK2, CRD1, CRF10, CRF11, CRF3, CRF4, CRF6, CRF7, CRF9,
CRH1, CRK11, CRK12, CRK13, CRK14, CRK16, CRK18, CRK24, CRK25, CRK27, CRK3, CRK30, CRK31, CRK32, CRK36, CRK37, CRK38, CRK40, CRK41, CRK42, CRK7, CRK8, CRL, CRP4, CRR28,
CRR7, CRT1, CRT1b, CRTISO, CRY2, CSD1, CSD2, CSD3, CSI1, CSK, CSLA02, CSLA07, CSLB01, CSLB02, CSLB03, CSLB06, CSLC04, CSLD6, CSLG1, CSLG2, CSTF77, CSY1, CSY2, CSY5, CTEXP,
CTF2B, CTL2, CuAO1, CVP2, CW14, CW9, CWINV5, cwINV6, CXE12, CXE16, CXE18, CXE20, CXIP1, CXXS2, CYC1BAT, CYCA3;3, CYCB1;4, CYCB2;1, CYCB2;3, CYCD4;1, CYCD5;1, CYCD6;1, CYCD7;1, CYCH;1, CYCP1;1,
cycp3;1, CYCP4;1, CYCP4;3, CYP38, CYP51G1, CYP702A1, CYP702A2, CYP702A3, CYP704A1, CYP704B1, CYP705A12, CYP705A13, CYP705A16, CYP705A24, CYP705A3, CYP705A4, CYP706A1, CYP707A1, CYP707A2, CYP707A3, CYP707A4, CYP708A1, CYP708A3, CYP709B1, CYP709B2,
CYP709B3, CYP710A1, CYP710A2, CYP710A3, CYP711A1, CYP714A2, CYP718, CYP71A12, CYP71A23, CYP71A25, CYP71A26, CYP71B10, CYP71B12, CYP71B13, CYP71B14, CYP71B16, CYP71B2, CYP71B21, CYP71B23, CYP71B25, CYP71B26, CYP71B27, CYP71B32, CYP71B33, CYP71B34,
CYP71B36, CYP71B37, CYP71B38, CYP71B4, CYP71B5, CYP71B9, CYP72A14, CYP735A2, CYP76C1, CYP76C2, CYP76C3, CYP76C4, CYP76C5, CYP76C6, CYP76G1, CYP77A5P, CYP78A10, CYP78A5, CYP78A6, CYP78A7, CYP78A9, CYP79A4P, CYP79C1, CYP79C2, CYP81D1,
CYP81D11, CYP81D2, CYP81D3, CYP81D4, CYP81D5, CYP81D6, CYP81D8, CYP81G1, CYP82C4, CYP82F1, CYP83A1, CYP83B1, CYP86A1, CYP86A2, CYP86C1, CYP86C2, CYP86C3, CYP87A2, CYP88A3, CYP89A6, CYP89A9, CYP94B1, CYP94B2, CYP94C1, CYP94D1,
CYP96A1, CYP96A10, CYP96A11, CYP96A15, CYP96A2, CYP96A3, CYP96A4, CYP96A7, CYP98A3, CYSA, CYSB, CYT1, CYTC6A, CZF1, D27, D2HGDH, D6PK, DA1, DAA1, DAN1, DAR2, DAR3, DAR5, DAR7, DAW1,
DAYSLEEPER, DAZ1, DAZ2, DBE1, DBP1, DBR1, DCF, DCL1, DCL4, DCP1, DCP5-L, DD11, DEAR2, DEG3, DEK1, DELTA-TIP, DEP, DET2, DFB, DFC, DFR, DG1, DGK3, DGK4, DGK6,
DGL, DGR1, DGS1, DIM1B, DIN9, DIR6, DiT1, DiT2.2, DJ1A, DL1, DL1C, DL3, DLAH, DML1, DML2, DML3, DMR6, DMS11, DOF1, DOF2, DOF4.7, DOF6, DOGT1, DOT5, DOX1,
DPA4, DPB, DR4, DREB19, DREB26, DREB2A, DREB2B, DREB2C, DRH1, DRP4A, DRP4B, DRP4C, DRP4D, DRP5A, DSEL, DUF7, DUR, DWF4, DXPS1, DYL1, DYT1, EBS, EBS1, EBS3, EC1.2,
EC1.3, EC1.4, ECA2, ECS1, ECT6, ECT8, EDA12, EDA14, EDA16, EDA18, EDA24, EDA30, EDA31, EDA35, EDA36, EDA5, EDA6, EDA7, EDD1, EDF3, EDS5, EFS, EGL3, EGY1, EICBP.B,
EIF3E, EIF4A-2, EIF4A1, eIF6B, EIL2, EIN2, ELC-Like, ELF4-L1, ELF5, ELF5A-3, ELF7, ELF8, ELIP1, ELP, ELP6, EM1, emb1187, emb1220, emb1273, EMB1290, emb1381, EMB1467, emb1579, EMB1865, emb1967,
emb1997, emb2076, emb2191, emb2204, EMB2271, EMB2369, emb2410, emb2444, EMB2730, emb2731, emb2734, emb2737, EMB2754, EMB2756, EMB2758, EMB2765, EMB2771, EMB3012, EMB3123, EMB3126, EMB3135, EMB3137, EMB976, EMF1, EMF2,
EML2, EML4, EMS1, ENDO5, ENODL14, ENODL16, ENODL17, ENODL18, ENODL19, ENODL2, ENODL20, ENODL3, ENODL4, EPR1, ERA1, ERCC1, ERD1, ERD2, ERD5, ERD7, ERF104, ERF110, ERF12, ERF15, ERF2,
ERF3, ERF6, ERF7, ERF71, ERF8, ERH3, ERL1, ERL2, ERO2, Erv1, ESE3, ESK1, ESL1, ESM1, ESP, ESP3, ETR2, EULS3, EXL2, EXL6, EXL7, EXLA1, EXLA2, EXLA3, EXO70A2,
EXO70A3, EXO70C2, EXO70D3, EXO70H1, EXO70H3, EXO70H5, EXO70H6, EXO70H8, EXPA1, EXPA10, EXPA11, EXPA12, EXPA14, EXPA17, EXPA24, EXPA4, EXPA5, EXPA6, EXPA7, EXPA9, EXPB2, EXPB4, EXT13, F8H, FAB1,
FAB1B, FAC19, FAD2, FAD3, FAD8, FAF1, FAF2, FAF3, FAH1, FANCM, FAO3, FAP1, FAR1, FAR5, FAR6, FAR8, FAS1, FASS, FATB, FBA2, FBD1, FBH4, FBS3, FC2, FD,
FD1, FDM3, FER3, FEZ, FH3, FH4, FHL, FHY1, FIB2, FIE, FIM1, FKBP13, FLA12, FLA17, FLA18, FLA2, FLA21, FLA9, FLP1, FLS2, FLS3, FLS5, FLS6, FMO GS-OX3, FMO GS-OX4,
FOLB2, FP3, FRA1, FRB1, FRD3, FRK1, FRO1, FRO2, FRO3, FRO5, FRO7, FRO8, FRS10, FRS3, FRS6, FRS7, FRS8, FRU, FRUCT5, FTA, FTIP1, FTRA1, FTSH6, FUC95A, FUM1,
FUM2, FUR1, FUS12, FUS3, FUT11, FUT4, FY, FYPP1, FZR2, G18E, G18F, G3Pp1, G3Pp2, G3Pp3, G3Pp4, G4, GA1, GA20OX3, GA2OX4, GA2OX5, GA3OX1, GA3OX2, GAD2, GAD5, GAE3,
GAE4, GAE6, GALS2, GALS3, GAMMA-TIP, GAMT1, GAPB, GASA6, GATA10, GATA12, GATA13, GATA14, GATA16, GATA19, GATA2, GATA20, GATA23, GATA4, GATA5, GATA6, GATA9, GATB, GATL10, GATL3, GATL7,
GAUT14, GAUT7, GBF1, GBF3, GBF6, GCL2, GCP4, GCR1, GCT, GDC1, GDH1, GDI, GDI1, GDI2, GDPD2, GDPD3, GDU2, GDU4, GEA6, GER1, GER3, GEX2, GEX3, GGH3, GGPS2,
GGPS4, GGPS6, GGT1, GGT2, GGT3, GH3.17, GH9A1, GH9B12, GH9B13, GH9B15, GH9B16, GH9B18, GH9B5, GH9C2, GH9C3, GHR1, GHS1, GIK, GILP, GIP1, GIP2, GIS, GK-1, GL2, GL3,
GlcNAc1pUT1, GlcNAc1pUT2, GLDP2, GLE1, GLIP1, GLIP6, GLL22, GLN1.3, GLN1;4, GLP10, GLP4, GLP5, GLR1.1, GLR2.3, GLR2.4, GLR2.7, GLR2.8, GLR2.9, GLR3.4, GLTP1, GLU2, GLX2-4, GLYI7, GLYI8, GME,
GNA1, GNC, GOA, GolS1, GONST2, GORK, GP ALPHA 1, GPAT1, GPAT4, GPAT5, GPAT6, GPAT8, GPK1, GPT2, GPX4, GPX6, GPX8, GR-RBP1, GRF11, GRF5, GRIK1, GRL, GRP-3, GRP19, GRP2B,
GRP4, GRP5, GRXC1, GRXC2, GRXS13, GS2, GSL04, GSL09, GSNAP, GSO1, GSO2, GSR2, GSTF12, GSTF4, GSTF6, GSTF7, GSTT1, GSTU11, GSTU14, GSTU18, GSTU2, GSTU22, GSTU23, GSTU25, GT13,
GT18, GT2, GT72B1, GTG2, GTL1, GTR1, GTR2, GulLO3, GulLO6, GulLO7, GUN1, GUS1, GUS2, GUT15, GXM2, GXM3, GXMT1, HA2, HA6, HA7, HA8, HAB1, HAC1, HAC12, HAG1,
HAI1, HAM1, HAM2, HAOX1, HAP13, HAP2, HAT2, HB-1, HB-12, HB-3, HB-7, HB-8, HB16, HB18, HB2, HB21, HB24, HB25, HB30, HB34, HB4, HB51, HBI1, HCC1, HCD1,
HCEF1, HCF136, HCF152, HCF173, HCF244, HDA05, HDA08, HDA18, HDA7, HDG1, HDG10, HDG11, HDG4, HDG7, HDS, HEMA2, HEMA3, hemb2, hemf2, HEN2, HFR1, HGL1, HHP1, HINT3, HINT4,
HIPP20, HIPP25, HIPP27, HIR2, HIS1-3, HIS4, HK1, HKL3, HKT1, HLS1, HMA2, HMA3, HMGB3, HMGS, HMT-1, HMT3, HO4, HOG1, HOL2, Hop3, HOS3-1, HP6, HRD, HRS1, HS1,
HSBP, HSD2, HSD5, HSF3, HSF4, HSFA3, HSFA6A, HSFA7A, HSFA9, HSFB2A, HSFB4, HSL1, HSP70, Hsp81.4, HSP90.1, HT1, HTA13, HTA7, HUB2, HVA22B, HVA22G, HVA22J, HWS, HXK1, IAA1,
IAA10, IAA11, IAA14, IAA18, IAA19, IAA2, IAA20, IAA29, IAA30, IAA31, IAA33, IAA9, IAGLU, IAMT1, IAR3, IBH1, IBR1, IBR5, ICE1, ICK1, ICK3, ICK5, ICK6, ICME-LIKE2, ICR1,
ICU2, IDA, IDD14, IDD16, IDD2, IDD4, IDD5, IDH-V, IDH1, IDL3, IDL4, IGMT1, IGMT2, IGMT5, IKU2, ILL5, ILR1, ILR2, IMPA-1, IMPA-5, IMPA-8, IMS1, IMS2, IOS1, IP5PII,
IPK1, IPMI2, IPS1, IPT2, IPT5, IPT7, IQD10, IQD12, IQD13, iqd15, iqd17, IQD18, IQD19, iqd2, IQD20, IQD26, IQD3, iqd32, Iqd4, IQD5, IRE1-1, IREG2, IRT1, IRT3, IRX1,
IRX12, IRX14, IRX14-L, IRX15-L, IRX3, IRX6, IRX9, ISI1, ISU2, J11, JAC1, JAG, JAL23, JAL34, JAZ5, JAZ6, JAZ7, JMT, JOSL, JP630, KAC1, KAC2, KAK, KAT1, KAT2,
KAT5, KCR2, KCS1, KCS10, KCS12, KCS19, KCS5, KCS6, KCS8, KEA2, KEA3, KEA4, KICP-02, KINESIN-13A, KIS, KLCR1, KLCR2, KLCR3, KNAT1, KNAT3, KNAT4, KNAT7, KNU, KOB1, KOR2,
KP1, KPL, KRP6, KT1, KT2/3, KUP5, LAC12, LAC16, LAC17, LAC3, LAC5, LAC7, LAC8, LACS2, LAF1, LAG13, LAP3, LARP1a, LARP6a, LARP6c, LAS, LAS1, LATE, LAX3, LAZ1,
LBA1, LBD10, LBD11, LBD14, LBD15, LBD19, LBD25, LBD27, LBD37, LBD38, LBD7, LBD9, LCB1, LCB2, LCBK1, LCD, LCL1, LCR, LCR11, LCR15, LCR16, LCR19, LCR2, LCR29, LCR31,
LCR32, LCR35, LCR42, LCR49, LCR5, LCR50, LCR54, LCR55, LCR56, LCR60, LCR67, LCR71, LCR76, LCR80, LCV3, LEA14, LEC2, LECRKA4.1, LECRKA4.2, LEJ1, LEJ2, LEP, LHCA2, LHCA4, LHCB2.1,
LHCB2.2, LHT7, LHY, LIF2, LigB, LIS, LLG1, LOG2, LOG3, LOG4, LOG5, LOG8, LOH1, LON3, LON4, LOV1, LOX5, LOX6, LPA19, LPA2, LPAT3, LPAT4, LPLAT2, LPP3, LPP4,
LPR2, LpxD1, LpxK, LQY1, LRE, LrgB, LRL3, LRR XI-23, LRX1, LSF1, LSH10, LSM2, LSMT-L, LSU2, LTA2, LTI65, LTI78, LTL1, LTP12, LTP2, LTP5, LTPG2, LUL2, LUP5, LURP1,
LYK2, LYK3, LYK4, LysoPL2, LZF1, M10, MAA3, MAC5C, MAF5, MAK10, MAKR4, MAKR6, MAMI, MAN1, MAP18, MAP2B, MAP65-5, MAP65-8, MAP65-9, MAP70-5, MAPKKK15, MAPKKK17, MAPKKK18, MAPKKK20, MAPKKK21,
MAPKKK7, MAPR3, MBD1, MBD3, MBD7, MBD9, MBF1A, MBF1C, MC4, MC5, MC6, MC8, MC9, MCA2, MCM5, MCM9, MDH, MDHAR, MDP40, MEA, MEB1, MEB2, MEE13, MEE14, MEE16,
MEE23, MEE27, MEE29, MEE32, MEE55, MEE62, MEE66, MEF18, MEF20, MEF7, MEI1, MES1, MES10, MES11, MES17, MES19, MES9, MGH3, MGL, MGP, MGP4, MGT5, MHK, MIF3, MIM,
MIOX2, MIOX4, MIOX5, MIPS1, MIPS2, MIR156h, MIR157d, MIR159a, MIR160a, MIR164a, MIR164b, MIR164c, MIR165b, MIR166d, MIR167c, MIR167d, MIR168a, MIR169b, MIR171c, MIR172b, MIR172d, MIR173, MIR2111b, MIR319a, MIR393b,
MIR397a, MIR399c, MIR406, MIR416, MIR447a, MIR777, MIR779, MIR822, MIR823, MIR827, MIR834, MIR837, MIR838, MIR847, MIR851, MIR857, MIR858a, MIR860, MIS12, MKK10, MKK7, MKK8, ML4, MLO13, MLO15,
MLO2, MLO6, MLO9, MLP-300B, MMD1, MMP, MMZ2, MNS3, MOM, MOP10, MORF4, MORF6, MOS14, MOS4, MP, MPK1, MPK12, MPK16, MPK19, MPK20, MPK5, MPK7, MPL1, MRH1, MRH6,
MRL7, MRLK, MRN1, MRPL11, MS2, MSL3, MSL4, MSL5, MSL6, MSL9, MSR1, MSRB2, MSRB5, MSRB6, MSRB7, MSRB8, MSS1, MSS3, MT1C, MTK, MTPA1, MTR4, MUB6, MUG7, MUM2,
MUS81, MUTE, MYA1, MYB101, MYB102, MYB107, MYB108, MYB112, MYB115, MYB119, MYB120, MYB13, MYB14, MYB15, MYB16, MYB17, MYB19, MYB20, MYB21, MYB22, MYB25, MYB26, MYB28, MYB29, MYB30,
MYB31, MYB33, MYB34, MYB36, MYB39, MYB40, MYB45, MYB46, MYB48, MYB49, MYB4R1, MYB52, MYB55, MYB61, MYB64, MYB68, MYB70, MYB72, MYB74, MYB76, MYB78, MYB79, MYB81, MYB83, MYB84,
MYB86, MYB94, MYB96, MYB97, MYB98, MYR2, NAC004, NAC005, NAC006, NAC007, NAC010, NAC011, NAC015, NAC016, NAC023, NAC024, NAC032, NAC036, NAC041, NAC042, NAC045, NAC046, NAC047, NAC049, NAC050,
NAC052, NAC053, NAC057, NAC058, NAC061, NAC064, NAC069, NAC070, NAC073, NAC074, NAC075, NAC076, NAC077, NAC083, NAC085, NAC086, NAC088, NAC090, NAC093, NAC094, NAC095, NAC100, NAC103, NAC13, NAC2,
NAC3, NAC6, NADP-ME3, NAI2, NAKR1, NAKR3, NANA, NAP, NAP12, NAP1;3, NAP1;4, NAP7, NAPRT1, NAT7, NATA1, NBP35, NBR1, NCED2, NCED5, NCED6, NDA2, NDB3, NDB4, NDC1, NDF5,
NdhT, NDL3, NDP1, NEF1, NEK6, Nek7, NET1C, NET2C, NF-YA10, NF-YA2, NF-YA3, NF-YA7, NF-YA9, NF-YB7, NF-YB8, NF-YC7, NFD1, NFD3, NFD4, NFU5, NGA1, NHL1, NHL25, NHL3, NHX1,
NHX2, NHX6, NIA1, NIA2, NIC1, NIK2, NIK3, NIMIN1, NIP1, NIP2, NIT2, NIT3, NLA, NLM1, NMT1, NOGC1, NOL, NOV, NP1, NPC4, NPH3, NPR1, NPR3, NPY3, NPY4,
NPY5, NRAMP2, NRAMP6, NRPB12, NRPB3, NRPD1A, NRPE3B, NRT1.1, NRT1.6, NRT1.7, NRT1.8, NRT1:2, NRT2.2, NRT2.3, NRT2.6, NSH3, NSH4, NSH5, NSL1, NSP2, NSP3, NSP4, NTL, NTMC2T6.2, NTRB,
NTRC, NTT, NUC, NUDT11, NUDT8, NUDX25, NYC1, OBE2, OBP1, OBP4, OCT1, OCT5, OCT6, OEP80, OFP1, OFP13, OFP14, OFP17, OFP2, OFP3, OFP7, OFP8, OLEO4, OPR1, OPR2,
OPS, OPT2, OPT3, OPT5, OPT6, OPT7, OPT8, ORC3, ORC4, ORC5, ORP1A, ORP3C, ORP4A, OSB3, OSM34, OST1, OTP81, OTP85, OTP87, OVA6, OXS2, OXS3, OZF1, OZF2, p24delta5,
P4H2, P5CS2, PA2, PAB1, PAB3, PAC1, PAD4, PAH2, PAHX, PAL1, PAL3, PAL4, PAM1, PANK2, PAO3, PAO5, PAP1, PAP10, PAP13, PAP14, PAP15, PAP18, PAP24, PAP25, PAP26,
PAP28, PAP3, PAP6, PAP7, PAP8, PAP9, PAPS3, PARG2, PAS2, PAT1, PATL1, PBL1, PBP1, PBS2, PC-MYB1, PCAP1, PCNA2, PCR11, PCS2, PDAT, PDC3, PDE247, PDE327, PDE329, PDE345,
PDF1.2c, PDF1.5, PDF2, PDLP1, PDLP3, PDLP4, PDLP7, PDV2, PDX1.2, PE11, PELPK2, PEN1, PEN2, PEPC1, PER64, PERK11, PERK14, PERK4, PERK7, PERK9, PETC, PEX11C, PEX14, PEX3-1, PEX5,
PFA-DSP2, PFA-DSP3, PFA-DSP5, PFI, PFK6, PFK7, PGGT-I, PGL1, PGP10, PGR5, PGR7, PGSIP1, PGSIP3, PGSIP4, PHB, PHB1, PHB4, PHB5, PHB7, PHE1, PHO1, PHO1;H1, PHOS32, PHOT1, Phox3,
Phox4, PHS1, PHS2, PHT1;4, PHT1;6, PHT1;9, PHT2;1, PHT3;2, PHYE, PHYLLO, PI, PI-4KBETA2, PI4K GAMMA 1, PIA1, PIE1, PIF4, PIF7, PIFI, PIL5, PIMT1, PIMT2, PIN3, PIN8, PIP1;5, PIP2;4,
PIP3, PIP5K1, PIP5K9, PIR121, PIRL2, PIRL4, PIRL6, PIS2, PKR2, PKS1, PKS2, PKT4, PLA2-ALPHA, PLA2-GAMMA, PLC2, PLC4, PLDALPHA3, PLDBETA2, PLDDELTA, PLDEPSILON, PLDGAMMA3, PLDP2, PLIM2b, PLIM2c, PLL2,
PLL3, PLL4, PLL5, PLP4, PLP8, PLPB, PLT1, PLT2, PMAT1, PMAT2, PMDH1, PMDH2, PME61, PMEPCRF, PMI1, PMSR4, PMT1, PMT6, PMZ, PNG1, PnsB1, PnsB2, PnsB5, PnsL1, PnsL2,
POK1, POLD2, POP4, PORA, PORB, PP2-A1, PP2-A11, PP2-A12, PP2-A13, PP2-A15, PP2-A3, PP2-A7, PP2-A8, PP2-B15, PP2-B2, PP2-B5, PP2A-4, PP2C5, PPa1, PPa3, PPa5, PPC4, PPDK, pPLAIIIbeta, PPX1,
PR1, PR5, PRA1.B2, PRA1.B3, PRA1.F1, PRA1.G2, PRA7, PRA8, PRB1, PRK2A, PRK3, PRK5, PRK6, PRMT10, PRMT4A, PRMT6, PRN, PROPEP5, PRX52, PRXCA, PSAD-1, PSAG, PSAH-1, PSAH2, PSAT,
PSB27, PSB28, PSBO1, PSBO2, PSBY, PSD2, PSD3, PSI-P, PSK1, PSK4, PSKR1, PSKR2, PSP, PSY1R, PTAC13, PTAC16, PTAC6, PTEN1, PTF1, PTL, PTR1, PTR5, PUB12, PUB15, PUB19,
PUB22, PUB23, PUB9, PUM10, PUM11, PUM13, PUM14, PUM15, PUM18, PUM19, PUM21, PUM22, PUM7, PUM9, PUMP1, PUP1, PUP14, PUP19, PUP2, PUP3, PUP6, PUX2, PWD, PYD4, PYL2,
PYL4, PYR1, QC, QUA1, QWRF2, QWRF4, RAB28, RAB7A, RAB8C, RABA1c, RABA2c, RABA2D, RABA4B, RABC2A, RABG3B, RABG3d, RABH1c, RAC2, RAD23D, RALF1, RALF23, RALFL16, RALFL19, RALFL24, RALFL32,
RALFL33, RALFL5, RALFL7, RAN-1, RAN1, RAN2, RAP2.1, RAP2.4, RAPTOR1, RARE1, RAT5, RAV1, RAV2, RBCS1A, RBCS1B, RBCS2B, RBCS3B, RBK1, RBL4, RBOH F, RBOHA, RBP-DR1, RBP1, RCD1, RCI2A,
RCI3, RCK, RD21A, RDR1, RDR2, RDUF1, RECA3, RECQ4B, REM22, REME1, REV, RFC1, RFC3, RFR1, RGD3, RGE1, RGF2, RGF3, RGF7, RGL2, RGL3, RGLG2, RGP3, RGS1, RGTA2,
RH20, RH36, RH8, RHA2A, RHA3B, RHB1A, RHC1A, RHD1, RHD4, RHD6, RHL41, RHS12, RHS13, RHS14, RHS16, RHS18, RHS19, RIC10, RIC3, RIC4, RIC5, RIE1, RING, RING1, RING1A,
RIP2, RIP3, RIP4, RIP5, RIPK, RK1, RK2, RK3, RKD3, RKD4, RKL1, RL2, RL5, RL6, RLK, RLK1, RLM3, RLP1, RLP11, RLP12, RLP19, RLP2, RLP20, RLP21, RLP22,
RLP23, RLP30, RLP31, RLP37, RLP38, RLP39, RLP40, RLP46, RLP47, RLP49, RLP51, RLP54, RLP55, RLP56, RLP6, RLP7, RLT2, RMF, RMR1, RNS3, ROD1, ROP2, ROPGAP3, ROPGEF1, ROPGEF10,
ROPGEF11, ROPGEF13, ROPGEF3, ROPGEF4, ROPGEF5, ROPGEF6, ROPGEF7, ROPGEF8, ROPGEF9, ROS3, ROT3, ROT4, ROXY1, RPD1, RPK2, RPL, RPL24A, RPL34, RPN13, RPN1B, RPP27, RPP5, RPS10B, RPS11-BETA, rps15ae,
RPS4, RPS5B, RPS6, RPSAb, RR13, RR16, RR17, RR18, RR2, RR20, RR21, RRA1, RRA2, RRC1, RRF, RRP4, RRS1, RS2Z33, RS31, RSH3, RSL1, RSL4, RTFL1, RTFL10, RTFL11,
RTFL15, RTFL18, RTFL19, RTFL2, RTFL3, RTFL8, RTFL9, RTL1, RTM1, RTM2, RTNLB3, RUB1, RUB3, RUG1, RUG3, RUP2, RUS6, RUXF, RVE1, RVE8, RWA1, RWA3, RWA4, RWP1, RXF12,
RXF26, S1P, SAC51, SADHU4-1, SADHU7-1, SAE2, SAG13, SAG21, SAH7, SAL2, SAMBA, SARD1, SAT32, SAUR15, SAUR19, SAUR20, SAUR26, SAUR29, SAUR36, SAUR9, SBE2.2, SBP3, SBT3.3, SBT4.12, SBT4.13,
SBTI1.1, SCAMP4, SCE1, SCI1, SCL14, SCL33, SCN1, scpl10, scpl17, scpl18, scpl20, scpl23, scpl25, scpl28, scpl30, SCPL32, scpl33, SCPL34, scpl38, SCPL43, scpl44, SCPL45, scpl46, scpl48, SCPL51,
SCPL7, SCRL13, SCRL20, SCRL23, SCRL26, SCRL27, SCRL3, SCY1, SD3, SDD1, SDE3, SDG2, SDG21, SDG25, SDG29, SDG38, SDG4, SDG40, SDH1-2, SDH2-3, SDP1-LIKE, SDP6, SDR3, SDR4, SEC10,
SEC15A, SEC1A, SEC1B, SEC3A, SEC6, SECE1, SEF, SEH, SEH1H, SEN1, SEOa, SEOR1, SERAT1;1, SERAT2;1, SEU, SFH3, SFP1, SGB1, SGP1, SGR2, SGR9, SHA1, SHB1, SHH1, SHH2,
SHM1, SHN1, SHOT1, SHP1, SHS1, SHV2, SIB1, SIEL, SIG4, SIGA, SIM, SIP1, SIP1A, SIP3, SIP4, SK13, SK15, SK16, SK21, SK42, SK5, SK6, SK7, SK9, SKIP1,
SKIP16, SKL1, SKOR, sks10, sks11, sks12, sks14, sks15, sks16, sks17, sks18, sks4, sks5, SKS6, SKU5, SLAH1, SLAH2, SLOMO, SMAP2, smB, SMB, SmD3, SMG7, SMT2, SNAP33,
SNF7.2, SNI1, SnRK1.3, SNRK2-8, SNRK2.9, SNX2b, SNZ, SOB3, SOB5, SOBIR1, SON1, SOS2, SOS3, SP1L3, SP1L5, SPCH, SPDS3, SPHK2, SPI, SPK1, SPL12, SPL15, SPL2, SPL4, SPL5,
SPL7, SPL9, SPP1, SPPL2, SPPL5, SPS1F, SQD2, SQE2, SQE3, SQP1, SQP2, SQS2, SR1, SRF4, SRF5, SRFR1, SRO4, SRP2, SRS, SRS2, SRS5, SRS7, SS3, SSL2, ST2A,
ST4C, STM, STP14, STP2, STP4, STP6, STS, STT3B, STY1, STY17, STY2, SUC1, SUC2, SUC5, SUC6, SUC7, SUC9, SUE4, SULTR1;3, SUMO2, SUP, SUS1, SUS2, SUS3, SUS6,
SUT2, SUT4, SUVH1, SUVH3, SUVH4, SUVH7, SUVH9, SUVR1, SUVR4, SVB, SVL2, SVL5, SWEET10, SWEET11, SWEET12, SWEET7, SWI1, SYD, SYP112, SYP125, SYP23, SYP31, SYP42, SYP43, SYP52,
SYP72, SYP73, SYTB, SYTD, TAF11, TAF11b, TAF14, TAFII59, TAPX, TAS1B, TAS1C, TAS3, TAT7, TBL11, TBL12, TBL19, TBL2, TBL20, TBL22, TBL24, TBL25, TBL26, TBL3, TBL37, TBL38,
TBL4, TBL42, TBL43, TBL5, TBL8, TBL9, TBP1, TCH2, TCH4, TCL2, TCP-1, TCP10, TCP12, TCP16, TCP24, TCP4, TCX2, TDR1, TDX, TES, TET13, TET14, TET16, TET6, TET9,
TGA10, TGA6, TGA7, TGA9, TGG2, TGG3, TGH, TH8, THA1, THAS1, THFS, THH1, THI2.1, Tic62, TIFY8, TIL, TIL2, TIM17-1, TIM50, TIM9, TIP1;3, TIP2, TIP4;1, TIP5;1, TK1b,
TLP-3, TLP1, TLP11, TLP3, TMM, TMN6, TMT1, TOC33, TOC64-V, TOC75-I, Toc90, TOE3, TON1A, TOP1ALPHA, TOP1BETA, TOP3A, TOPP6, TOPP8, TOPP9, TPI, TPL, TPP2, TPPC, TPPD, TPPF,
TPPG, TPPH, TPPI, TPPJ, TPR1, TPR12, TPR13, TPR14, TPR16, TPR2, TPR4, TPR7, TPS1, TPS2, TPS21, TPS4, TPX1, TPX2, TRA2, TRANS11, TRE1, TRFL1, TRFL4, TRFL8, TRFL9,
TRIP-1, TRM10, TRM14, TRM15, TRM22, TRM24, TRM27, TRM3, TRM30, TRM33, TRM34, TRM4, TRN1, TRN2, TRP1, TRX5, TRXF2, TSA1, TSD2, TT10, TT12, TT4, TT5, TTA1, TTG2,
TTL, TTL1, TTL4, TTN1, TTN5, TTN8, TUA2, TUA4, TUB2, TUB6, TUB8, Tudor2, TXND9, TZP, U1A, U2.3, U2.6, U3D, U6-1, U6-26, U6-29, U60.2F, U6acat, UBA1A, UBC10,
UBC17, UBC18, UBC29, UBC30, UBC33, UBC35, UBC5, UBP11, UBP12, UBP17, UBP18, UBP1B, UBP5, UBP6, UBQ10, UBQ11, UBQ12, UBQ9, UCC2, UCC3, UCH1, UCL1, UCN, UCNL, UCP2,
UCP3, UDG4, UF3GT, UFO, UGD1, UGD2, UGD3, UGE1, UGE2, UGE3, UGE5, UGP1, UGP2, UGT71B5, UGT71B8, UGT71C2, UGT72E1, UGT72E2, UGT73B3, UGT73B5, UGT73C6, UGT73D1, UGT74D1, UGT74E2, UGT74F1,
UGT74F2, UGT75B1, UGT75B2, UGT76C1, UGT76D1, UGT76E1, UGT84A3, UGT84A4, UGT85A1, UGT85A7, UGT87A2, UGT89B1, UKL3, ULI3, ULP1A, UMAMIT13, UMAMIT14, UMAMIT2, UMAMIT20, UMAMIT21, UMAMIT22, UMAMIT27, UMAMIT28, UMAMIT29, UMAMIT30,
UMAMIT32, UMAMIT34, UMAMIT35, UMAMIT36, UMAMIT41, UMAMIT42, UMAMIT8, UNE12, UNE14, UNE9, UPB1, UPL1, UPL4, UPS1, URH2, USP, UVH1, UVR3, UXS3, UXS5, UXS6, VAB2, VAB3, VAG2, VAMP721,
VAP27-1, VATG3, VCL1, VDD, VEL1, VEL2, VEP1, VHA-A, VHA-A2, VLN1, VLN3, VND1, VND7, VOZ1, VOZ2, VPS2.3, VPS20.1, VPS24.2, VPS26A, VPS35A, VPS46.1, VPS46.2, VPS9B, VRN1, VSR2,
VSR4, VSR5, VSR6, VTE5, WAG1, WAG2, WAK2, WAK3, WAKL1, WAKL5, WAVH1, WHY1, WIH1, WIH3, WIP3, WLIM1, WLIM2b, WNK2, WNK5, WNK9, WOX10, WOX11, WOX12, WOX14, WOX2,
WOX4, WOX5, WPP3, WR3, WRKY10, WRKY11, WRKY12, WRKY17, WRKY23, WRKY25, WRKY26, WRKY27, WRKY29, WRKY31, WRKY33, WRKY47, WRKY48, WRKY49, WRKY51, WRKY53, WRKY57, WRKY58, WRKY61, WRKY75, WRKY9,
WUS, WVD2, XBAT34, XCP2, XDH1, XDH2, XEG113, XERICO, XERO1, XIA, XIC, XIE, XIF, XIG, XIH, XIP1, XLG1, XLG2, XND1, XPB1, XPB2, XPO1A, XRN2, XSP1, XTH10,
XTH11, XTH14, XTH18, XTH21, XTH24, XTH33, XTH4, XW6, XYL1, XYL4, XYP2, YAB2, YAB5, YKT61, YLS5, YSL1, YSL2, YSL3, YUC1, YUC11, YUC2, YUC3, YUC4, YUC5, YUC6,
YUC7, YUC8, YUC9, ZAT11, ZCF125, ZF1, ZF14, ZF2, ZFN1, ZFN2, ZFN3, ZFP4, ZIP4, ZIP5, ZIP7, ZPR2, ZR3, ZW18, ZW2
